# lysine N-acetyltransferase activity acting on acetyl phosphate as donor

Organism: Homo sapiens
Source: miEAA, miRPathDB GO Molecular function mature

microRNAs (1):
- hsa-miR-181b-5p
